# ZNF276 (zinc finger protein 276)

Organism: Homo sapiens
Source: ChEA3 tissue library, prostate
Content: genes co-expressed with the factor in samples of this tissue

Co-expressed genes (300):
KLHDC4, EME2, TCF25, TAF1C, KMT2B, ASPSCR1, CDK10, SIN3B, DDX51, JMJD7-PLA2G4B, SAFB2, RAB11FIP3, SGSH, ANKRD11, TMEM120B, WDR59, FBXL8, FBRSL1, HSF4, NEIL1, DNM2, MAMDC4, MATCAP1, CLCN7, SYMPK,
RTEL1-TNFRSF6B, TNRC18, GIGYF1, ZNF500, IGHMBP2, VPS9D1, PIEZO1, RP11-5A19.5, STAG3L2, NOL3, SGSM2, EP400P1, MAPK8IP3, ZFPM1, PACS2, AFG3L1P, PLEKHM1P1, SMARCC2, MUM1, ZMIZ2, BAZ2A, TUBGCP6, BICRA, LENG8, NCOR2,
LMF1, MAN2C1, ZBTB7A, PNKP, CSAD, SETD1B, DBNL, PI4KAP2, PROSER3, PSD4, CES4A, DMWD, KMT2D, BAIAP3, CYBC1, BRD4, MLXIP, PHYKPL, SPPL2B, EP400, KDM4B, FZR1, PRMT7, ARFRP1, SUGP2,
MSH5, BAHCC1, SNRNP70, SFSWAP, SLC16A8, PKD1P6, RP11-468E2.4, POMT2, ZC3H18, LZTR1, FAM193A, DNMT3A, FOXP4, GAK, EXD3, CAPN15, PPP6R2, MICAL3, TRPV1, RUNDC1, WDR90, MAP3K12, CCDC57, ING5, EHMT1,
AKT2, NISCH, GALNS, ARID3A, CIAO3, DHX34, RP11-514P8.6, MAN2A2, ZNF444, FHIP2B, SCAND2P, DRC4, ERICH1, EGFL8, ABCC10, ACOX3, SPDYE3, USP36, MTG1, NFIC, MZF1, AC141586.5, CYTH2, PPP1R37, GGA1,
NUMBL, SMG9, MAFK, LMBR1L, MLLT6, SH2B1, DNAH1, PLA2G6, SPIRE2, TMEM184A, TEN1-CDK3, TRAPPC12, TPCN1, LRCH4, IDUA, MYO18A, MAU2, QTGAL, RABEP2, ULK1, DIS3L2, AP5Z1, SPRN, BRD9, ST3GAL2,
PRR12, PPP2R3B, STAG3L3, PLA2G4B, PKD1P1, ACSF3, MBD6, ARHGEF1, CTIF, PIAS4, TSPOAP1, TMEM198B, MYO15B, RP11-231C14.4, ZACN, UNKL, NFATC2IP, DIP2A, ARHGAP33, INO80E, CASTOR3P, ZDHHC8, CRTC1, CENPT, E4F1,
SLC25A45, ACIN1, BRF1, PABPN1, DMPK, SBF1, SRRM2, REXO1, VMAC, TRMT2A, LRP5L, ESRP2, MAP4K1, CLEC16A, POLE, FKRP, DENND6B, ABCD4, PNPLA7, SLC19A1, RP11-274B21.4, SETD1A, NPIPA1, GATD1, AKAP17A,
SBNO2, STAG3L1, TRIM41, HEXD, EEF2K, SLC2A11, RPL32P3, DOT1L, SAMD4B, RP11-958N24.1, ITFG2, CAMK2B, MTA1, CHKB-CPT1B, EMILIN2, METTL22, PIGQ, NQO2, ANKS3, AP3D1, SRCAP, EPN1, LY6G5B, PTOV1, SYNGAP1,
COL18A1, BICDL2, MGRN1, DENND3, CHDH, PROB1, POLR3E, PHLDB3, CREBBP, CIC, HEMK1, SH3BP2, PKD1, ENGASE, DOCK6, CAMTA2, GOLGA6L5P, CSNK1D, TSC2, PGAP6, LRP10, GOLGA6L9, COG7, CLK3, LCAT,
MTHFSD, PICK1, RABL6, ABR, CEP164, CEP170B, ZNF316, AC005077.14, PALM, CABIN1, DNASE1, DGKD, UBALD1, PLEKHG2, TCHP, MAML3, TSNARE1, ZNF385C, FBRS, ZNF785, EVL, TMPRSS9, CSNK1E, THTPA, PRKRIP1,
SULT1A1, ZNF414, NPIPB3, MMP24, L3MBTL1, ZNF526, IQCN, CRAMP1, RGS11, HPS4, TACC2, PTCD1, TIPE1, UVSSA, CICP14, GRIN1, MYH7B, GABBR1, TNK2, PEX26, ADCY6, ACAP1, FCSK, GOLGA8B, TBC1D17
